Organism: Homo sapiens
Source: miEAA, miRTarBase mature

microRNAs (25):
- hsa-miR-449c-5p
- hsa-miR-6811-5p
- hsa-miR-619-5p
- hsa-miR-1278
- hsa-miR-1295b-3p
- hsa-miR-3973
- hsa-miR-34b-5p
- hsa-miR-6506-5p
- hsa-miR-5089-5p
- hsa-miR-335-5p
- hsa-miR-940
- hsa-miR-8054
- hsa-miR-1910-3p
- hsa-miR-6808-5p
- hsa-miR-548av-5p
- hsa-miR-556-5p
- hsa-miR-6511a-5p
- hsa-miR-6893-5p
- hsa-miR-3976
- hsa-miR-6511b-5p
- hsa-miR-6858-3p
- hsa-miR-548k
- hsa-miR-610
- hsa-miR-186-3p
- hsa-miR-2682-5p

microRNA set: TRIM74
